Organism: Xenopus laevis
Source: Gene Ontology annotations
Aspect: molecular function
Evidence codes: IEA electronic annotation

Genes annotated directly (2):
- pcna.S (proliferating cell nuclear antigen S homeolog): enables, IEA
- pcna.L (proliferating cell nuclear antigen L homeolog): enables, IEA

GO term: DNA polymerase processivity factor activity
An enzyme regulator activity that increases the processivity of polymerization by DNA polymerase, by allowing the polymerase to move rapidly along DNA while remaining topologically bound to it.
Identifier: GO:0030337
Synonyms: processivity clamp
Parent terms: is a enzyme activator activity
